Disease: Tendinitis
Species: Homo sapiens
Database: DisGeNET, all sources
UMLS: C0039503
Class: Disease or Syndrome

Score 0.1 to 0.3 (6):
CCN2 FMOD LRP5 MMP1 POSTN NOD2

Score below 0.1, mostly text-mined (12):
- CAPG (capping actin protein, gelsolin like)
- FGF2 (fibroblast growth factor 2)
- IL1A (interleukin 1 alpha)
- IL1B (interleukin 1 beta)
- IL4 (interleukin 4)
- CD46 (CD46 molecule)
- PIP (prolactin induced protein)
- PRB1 (proline rich protein BstNI subfamily 1)
- TP53 (tumor protein p53)
- VEGFA (vascular endothelial growth factor A)
- SIRT1 (sirtuin 1)
- NLRP3 (NLR family pyrin domain containing 3)
